Transcription factor: DMBX1 (diencephalon/mesencephalon homeobox 1)
Species: Homo sapiens
Database: ChEA3 tissue library, fibroblast
Content: genes co-expressed with the factor in samples of this tissue

Co-expressed genes (300):
NDST3, FAM221B, MOG, MINAR2, RHEX, CTC-543D15.1, ITGAL, ADAM3A, KLC3, FLG2, ART4, SNTG1, PRND, RP11-467I20.3, PCMTD1, PLA2G7, AK7, CAMK2A, POU5F2, GUSBP2, TEKT3, ACCS, FIMP1, AP000281.1, DNAJC8P1,
CHCHD2P6, RAB6D, RPP14, DZANK1, INGX, RP11-586D19.1, CCT6B, RPSAP26, SPIRE2, GBP6, FBXL12, AKAP5, GTPBP8, MYO1F, CLEC1A, HBG1, ZC3H15, LINC03042, RP11-254G11.1, RSPH10B, RSPH10B2, CYP2B7P, RPL13AP17, RP11-597G23.1, AAMDC,
SCARF1, STMND1, SEC14L6, TRMT10B, RP11-302I18.1, ZNF579, RP11-515E23.1, RPL31P11, AL354828.2, OPRM1, SPINK1, RP9, RP11-492D6.3, LRMDA, HAMP, CHFR, P4HA3, SWSAP1, RPL10P3, PMCHL2, LRRC37A7P, THTPA, GUSBP3, CABP4, CD84,
ZNF713, NOS3, RP5-961K14.2, TMEM105, ZNF765, PDP2, CH17-60O17.11, IGHVII-44-2D, AL645728.1, MROH7-TTC4, DUOX1, RP1L1, AC007347.1, TEN1-CDK3, ZNF157, GFI1B, MUC12, C2orf76, PDE6A, RP11-367E12.4, NRIP2, CLEC4M, PLEKHD1, FAM9B, CYTH4,
RP13-198D9.4, MYO15A, AC069542.1, AC005086.2, QTMAN, SLC60A1, MKRN3, AC012493.1, PRR19, CLEC7A, VAV1, SPACA6, CD22, AL691477.1, TASL, CD209, CFAP70, RP11-551L14.4, MAST1, CFAP221, MAP4K1, BCL2L14, KCNK3, ACKR2, SLC14A2,
LRRC10, C5AR1, RYR3, CTB-50L17.14, FAM9C, EFHB, APOBEC3D, CEACAM22P, PRDM16, RP11-153I24.5, TMPRSS7, CTC-281F24.3, SLC30A2, AC073657.1, RP11-169L17.3, IARS2P1, PLIN5, CTB-159G17.3, CELA2A, IKZF3, Z97634.3, HSD17B13, CH17-184J24.1, SLC24A2, OR6K1P,
APIP, AC073072.1, IRF5, NBPF9, NLRP12, AC093826.1, PCDHB11, AC074019.2, CD37, CAPS, TNFSF14, IGHVII-30-43, ARIH2OS, DIRAS2, RP5-1099D15.1, MRPL48, BDH1, CTD-2521M24.4, CCL22, CARD14, CEP44, AL353898.1, RP11-288E14.2, ERN2, RP11-244E17.1,
AC092933.4, RASGRF2, RP11-99A14.1, FRRS1L, ZNF829, PRSS40A, RP11-307A17.2, CD40LG, ATP5F1EP2, FAABTP, KIF19, ITGA2B, ACER1, CYP4F3, NUDT22, ATP1A4, PTPN7, AL365202.1, MTMR1, SEPTIN10P1, AC004953.1, LIPA, RP11-44D5.1, ZC3H12D, KCNJ14,
BICDL1, RASSF6, NYAP2, ZNF283, ADGRE2, CARM1LP, SEPSECS, AC156455.2, TPRKB, AC090154.1, TRPM3, CFAP97D1, HSH2D, RSPH3, FCRL2, AP001052.1, CATSPERG, CTB-134H23.3, TMEM67, AC000041.8, AC108059.2, FAM221A, WNT9B, TCF23, RP11-283C24.2,
MDS2, SNRPEP7, TBC1D30, HSD11B1L, WSCD2, SULT1C4, C12orf60, FBXO43, FRMPD3, MZB1, TMEM14B, TPRXL, APOC1P1, TRPM6, HMGB1P46, PTGDR2, AC068657.2, IFI27L2, FGF22, FPR2, TRPM8, RP5-1009N12.1, LAT2, BNIP3P28, COX20P2,
RCSD1, C10orf143, DDX59, CSNK1A1, SIDT1, MKRN9P, NFKBIB, TNFAIP8, TAF7L, PCDHGA8, GNL2P1, CDH17, NSRP1, CTD-2547L16.3, ODCP, RP11-536P16.2, BTBD7, RPH3A, MCCC1, RP11-624L12.1, RP11-74M13.4, SENP7, CLEC3A, AMD1P4, NOS2P3,
AGXT, ZDHHC8BP, RP11-334A14.2, STAP2, DNAAF1, GTPBP4, CROCCP3, TTLL2, KCNG4, YWHAQP5, ZNF396, LILRB1, ARL17B, GNG4, TBC1D27P, CYP1A2, GAPDHP66, ATP6V0D2, AC000095.12, AKR1D1, PSME2, RPS15AP38, SEC14L4, CYP4F8, NLRC3
